Set: Fenoprofen
Species: Homo sapiens
Database: Harmonizome dataset DrugBank Drug Targets
Description: Propanoic acid in which one of the hydrogens at position 2 is substituted by a 3-phenoxyphenyl group. A non-steroidal anti-inflammatory drug, the dihydrate form of the calcium salt is used for the management of mild to moderate pain and for the relief of pain and inflammation associated with disorders such as arthritis. It is pharmacologically similar to aspirin, but causes less gastrointestinal bleeding. (Chemical Entities of Biological Interest Ontology, CHEBI_5004)
Link: http://www.drugbank.ca/drugs/DB00573
Set type: drug
Association: protein-drug associations by manual literature curation
Measurement: association by literature curation

Genes (3):
ALB PTGS1 PTGS2
